MP:0002451 abnormal macrophage physiology
Mus musculus, Enrichr library MGI Mammalian Phenotype 2017

Set type: genes associated with a phenotype

Genes (161):
Abcg1, Adgre1, Adora2b, Ahr, Anpep, Arg1, Arhgef2, Atg16l1, B3gnt2, Bag4, Bcl3, Birc3, Btk, C9orf72, Capg, Cav1, Ccbe1, CCL13, Ccr1, Ccr6, Cd14, Cd200, Cd81, Cgas, Clec4n,
Cln3, Cnn2, Cnpy3, Cnr2, Cspg4, Ctnnb1, Cybb, Dusp4, Eif2ak4, F3, Fads2, Fcer1g, Fes, Flt3, Fos, Fyn, Gpr65, Gpr68, Grn, Hck, Hnrnpd, Hspb1, Hvcn1, Ier3, Ifnar1,
Ifnar2, Ifnb1, Ifng, Il12b, Il13, Il13ra2, Il18, Il1b, Il23a, Il4ra, Il6, Irak2, Irak4, Irf1, Itgam, Itgb3, Lgals3, Lgmn, Limd1, Ltb4r1, Ly96, Lyn, Marcksl1, Marco, Mcoln1,
Mir146, Mmp12, Mmp7, Mrc1, Msr1, Mst1, Mst1r, Myd88, Myo9b, Nceh1, Ncf1, Nek7, Nfe2l2, Nfkb1, Nfkbia, Nlrp3, Nod1, Nos2, Npy1r, P2rx4, P2rx7, P2ry6, Parp1, Pctp, Pglyrp2,
Pik3cg, Pla2g15, Pla2g4a, Pla2g5, Plau, Plaur, Pon2, Ptger4, Ptgs2, Ptk2b, Ptx3, Pycard, Rag2, Rap1a, Rel, Relb, Retnlb, Zfp36, Rora, Cd36, Sertad2, Sftpd, Sgms2, Spp1, Sh3bp2,
Siglece, Sirpa, Slamf1, Slc29a3, Slc40a1, Slc7a11, Slpi, Socs1, Socs2, Stat1, Stat3, Stat6, Tank, Tbk1, Tcirg1, Tgfb2, Tia1, Ticam1, Timd4, Tirap, Tlr1, Tlr2, Tlr3, Tlr4, Tlr5,
Tlr6, Tlr7, Tlr9, Tnf, Tnfrsf1a, Lcp1, Traf6, Trpm2, Ube2n, Ucp2, Vdr
